Organism: Danio rerio
Source: Alliance of Genome Resources disease annotations
Evidence codes: IEA electronic annotation

Associated genes (8):
- ace2 (angiotensin converting enzyme 2): implicated via orthology, IEA based on ACE2 (Hsa)
- bfb (complement component bfb): implicated via orthology, IEA based on Cfb (Rno)
- cfbl (complement factor b, like): implicated via orthology, IEA based on Cfb (Rno)
- icam3 (intercellular adhesion molecule 3): implicated via orthology, IEA based on Icam1 (Rno)
- ifng1 (interferon gamma 1): marker via orthology, IEA based on Ifng (Rno)
- il10 (interleukin 10): implicated via orthology, IEA based on Il10 (Rno)
- mif (macrophage migration inhibitory factor): implicated via orthology, IEA based on Mif (Rno)
- si:ch73-208g10.1 (si:ch73-208g10.1): implicated via orthology, IEA based on Icam1 (Rno)

Further genes annotated to more specific terms (15):
col2a1a, col2a1b, cxcl8a, cxcl8b.1, cxcl8b.3, ifng1r, il6, mhc1uba, mhc1uma, mhc1zba, mhc1zca, mhc1zda, mhc1zea, mhc1zfa, mhc1zja

Disease: retinitis
Inflammation of the RETINA. It is rarely limited to the retina, but is commonly associated with diseases of the choroid (CHORIORETINITIS) and of the OPTIC DISK (neuroretinitis).
Identifier: DOID:3612
Parent terms: is a retinal disease
Child terms with annotated genes: cytomegalovirus retinitis (8); acute retinal necrosis syndrome (10); chorioretinitis (15)
